# PD139497

Organism: Homo sapiens
Source: Probes & Drugs

Targets (4):
- MGLL (monoglyceride lipase): covalent; biochemical pActivity 6.42
- FAAH (fatty acid amide hydrolase): covalent; biochemical pActivity 6.98
- CNR2 (cannabinoid receptor 2): covalent; biochemical pActivity 6.24; cellular pActivity 6.24
- CNR1 (cannabinoid receptor 1): covalent; biochemical pActivity 6.72
